Disease: temporal lobe epilepsy
Species: Homo sapiens
Database: GenCC gene-disease validity submissions
Identifier: MONDO:0005115

Genes (2):
- NALCN (sodium leak channel, non-selective): limited (autosomal dominant, G2P) PMID:37046053
- SUCO (SUN domain containing ossification factor): limited (autosomal dominant, Ambry Genetics)
